Transcription factor: ZNF14 (zinc finger protein 14)
Species: Homo sapiens
Database: ChEA3 tissue library, other lower GI
Content: genes co-expressed with the factor in samples of this tissue

Co-expressed genes (300):
ZNF708, ZNF680, GPR135, CEP85L, ZMYM1, CBR4, TAS2R20, EFCAB7, SMARCAD1, RP3-382I10.7, FAM76B, CARF, ZNF354C, ZNF443, DHX36, ZNF107, ZNF24, NRG4, MTX3, SPDYA, PDE6C, KRIT1, TIGD7, TVP23B, BCLAF1,
ZNF510, G2E3, ALG10B, ZNF441, TAS2R14, THNSL1, ZNF17, ZNF780B, SNX16, ZDHHC17, AC008914.1, GPR180, ALG6, SFPQ, PTAR1, ZNF117, ERGIC2, SEPTIN14, LARP4, ZBTB33, CHORDC1, DDX6, ZFYVE16, ZNF597, POT1,
GXYLT1, AACSP1, IPO11, ZNF736, NEDD1, AC007000.10, RBAK, ZNF300, TLCD4-RWDD3, ETAA1, ZBTB6, ZNF214, EPM2AIP1, ZNF572, TRAPPC6B, MANEA, ELMOD2, SOCS4, ZNF25, ZNF709, RP11-526D8.11, SMARCA5, TAF1A, ZNF770, CCNJ,
ZNF92, ZNF248, RFX3, CTDSPL2, POLI, ZBTB11, TASOR, CUL5, CHIC1, ZBTB41, SLC25A36, RANBP6, XPO1, IFT80, ZNF254, ZNF624, CHML, SMC6, ZBED8, BNIP3P26, MIER1, IMPACT, TMEM106B, ZNF112, GABPA,
HECTD2, NUFIP2, GTF2A1, ZNF721, HNRNPU, BBS10, ZFP1, ZBTB26, TMEM167A, TUBE1, SYNCRIP, PHF6, RPE, GNPDA2, AC026348.1, WDR5B, UBA6, TRNT1, MFAP3, SRSF10, CTD-2623N2.3, PMS1, RP11-474D14.2, ZNF670, ATG4C,
TRIM33, RP11-210N13.1, BNIP3P17, RBM26, ZNF93, TIA1, SLC25A40, TTC14, DZIP3, DNAJB14, SPCS3, HAUS6, FBXO11, FAM13B, CRYZP1, RP13-210D15.8, CPSF6, DCAF17, WDR36, CASD1, ZFP2, CDH12P2, LZTFL1, PRPF40A, ZNF37BP,
INTS2, AEBP2, BMI1, FMR1, MAP3K2, RP3-468K18.6, TTC33, SLFN12, TRUB1, PAN3, RAB11FIP2, SUV39H2, ASB4, STAM2, APPL1, ZNF420, TRIM23, THOC1, ZMYM5, FBXO30, LEMD3, CTD-2062F14.2, RPRD1A, FERRY3, CATSPERE,
MSANTD2, TRIM60P18, DPY19L2P1, CLK4, CTC-493P15.2, INSL4, KLHL28, RP11-611L7.2, NXT2, SMIM13, ZNF180, TRMT13, ATRX, ZRANB2, PTBP2, TRMT1L, CLHC1, FOXD4L5, RPS6KB1, FAR1, CREB1, PPM1L, MYSM1, DCAF16, METTL18,
FXR1, KATNAL1, TMEM123, ZBTB1, RNGTT, ZNF181, SOHLH2, CTD-2561J22.2, GYPE, PDIK1L, PTPN4, C18orf54, FGFR1OP2, OXR1, NR2C1, CNOT6, ZNF726, TRAPPC13, RP11-586E1.1, IPO7, ZNF75D, USP1, HLTF, ZFP69, STYX,
MARCHF7, MRE11, LRRC70, PURB, MIS12, RP11-724O16.1, CGGBP1, MBTD1, QKI, SNRNP48, LRRC40, EIF4E, RFC3, ZWILCH, PCDHB12, FPGT, MIB1, SMAD5, CBFB, NFYB, GPR85, MSL2, NUDT21, RP11-64D22.1, WDR35,
ZNF253, RC3H1, PPIP5K2, G3BP1, CCSAP, OSBPL8, ZFP28, U2SURP, UBE3A, UBXN7, SNX14, BLZF1, UFM1, RB1, DCUN1D4, ARL6, UHMK1, FAM199X, PMP2, ZBTB44, YAP1, DPY19L4, GTF2H2C_2, ZNF197, ZNF493,
CCDC82, ZNF326, LIN9, ZNF654, PCMTD1, IQCB1, MTBP, BIVM, DSCC1, RBM27, B3GALNT1, PCNP, AKAP11, PABPC4L, ABCA11P, GEN1, DCUN1D1, LTN1, GUF1, ZNF732, DGKH, RNF138, RP11-814E24.3, GOPC, RP11-192M23.1
